microRNA set: UCAGUUU
Species: Arabidopsis thaliana
Database: miEAA, miRBase Seed family mature

microRNAs (1):
ath-miR837-5p
